BPIFB1 (Homo sapiens): relations recorded in MSigDB transcription factor motif sets

BPIFB1 has its expression controlled by ETS2; HSF1; HSF2; SOX9.